# focal segmental glomerulosclerosis 9

Organism: Xenopus laevis
Source: Alliance of Genome Resources disease annotations
Evidence codes: IEA electronic annotation

A focal segmental glomerulosclerosis that has material basis in an autosomal recessive mutation of the CRB2 gene on chromosome 9q33.3.

Associated genes (2):
- crb2.L (crumbs 2, cell polarity complex component L homeolog): implicated via orthology, IEA based on CRB2 (Hsa)
- crb2.S (crumbs 2, cell polarity complex component S homeolog): implicated via orthology, IEA based on CRB2 (Hsa)

Identifier: DOID:0111134
Synonyms: FSGS9
Parent terms: is a autosomal recessive disease; is a focal segmental glomerulosclerosis
